Organism: Xenopus tropicalis
Source: Gene Ontology annotations
Aspect: biological process
Evidence codes: ISS sequence or structural similarity

Genes annotated directly (1):
- slc39a14 (solute carrier family 39 (zinc transporter), member 14): acts upstream of or within, ISS

Further genes annotated to more specific terms (106):
atp12al atp1a1 atp1a2 atp1a3 atp1b1 atp1b2 atp1b3 atp4a atp4b cacna1g cacna1h cacna1i cat1 kcnj1 kcnj10 kcnj11 kcnj12 kcnj13 kcnj14 kcnj15 kcnj16 kcnj2 kcnj22 kcnj3 kcnj4
kcnj5 kcnj6 kcnj8 kcnk9 LOC100489771 LOC100492899 LOC100494817 LOC100495085 LOC100496635 LOC101734375 LOC105947301 LOC116406445 LOC116410223 LOC116412277 lrrc8e nalf1 nalf2 scn5a slc15a1 slc15a2 slc15a4 slc1a2 slc1a3 slc1a5 slc2a1
slc2a11 slc2a11.2 slc2a11.3 slc2a11l2 slc2a2 slc2a3 slc2a4 slc2a5 slc2a7 slc2a9 slc2a9l slc38a2 slc39a1 slc39a10 slc39a11 slc39a12 slc39a1l slc39a2 slc39a3 slc39a4 slc39a5 slc39a6 slc39a8 slc3a2 slc5a1
slc5a2 slc6a14 slc6a14.2 slc6a20 slc6a5 slc6a7 slc6a7l slc6a9 slc7a1 slc7a2 slc7a2.2 slc9a1 slc9a2 slc9a2l slc9a3 slc9a4 slc9a5 slc9a6 slc9a7 slc9a9 tmem123 trarg1 trpv1 trpv2 trpv3
trpv4 trpv4l trpv4l.2 trpv4l.3 trpv5 trpv6

GO term: import across plasma membrane
The directed movement of some substance from outside of a cell, across the plasma membrane and into the cytosol.
Identifier: GO:0098739
Parent terms: is a transmembrane transport; is a import into cell
Child terms with annotated genes: amino acid import across plasma membrane (16); carbohydrate import across plasma membrane (16); inorganic ion import across plasma membrane (71); oligopeptide import across plasma membrane (3); cyclic-GMP-AMP transmembrane import across plasma membrane (1)
